Organism: Saccharomyces cerevisiae
Source: YeastEnrichr library GO Biological Process 2018
Set type: genes annotated to a Gene Ontology biological process

Genes (26):
- AMN1 (Amn1p)
- BFA1 (Bfa1p)
- CDC14 (phosphoprotein phosphatase CDC14)
- CDC15 (serine/threonine protein kinase CDC15)
- CDC24 (Rho family guanine nucleotide exchange factor CDC24)
- CDC42 (Rho family GTPase CDC42)
- CDC55 (protein phosphatase 2A regulatory subunit CDC55)
- CDC7 (serine/threonine protein kinase CDC7)
- CLA4 (serine/threonine protein kinase CLA4)
- DBF4 (protein serine/threonine kinase activating protein DBF4)
- ESP1 (separase)
- GIC1 (Gic1p)
- GIC2 (Gic2p)
- KEL1 (Kel1p)
- KEL2 (Kel2p)
- LTE1 (mitotic regulator LTE1)
- MOB1 (Mob1p)
- NET1 (Net1p)
- NUR1 (Nur1p)
- PDS1 (securin)
- RIO1 (protein kinase RIO1)
- SKP1 (SCF ubiquitin ligase subunit SKP1)
- SLK19 (Slk19p)
- SPO12 (Spo12p)
- STE20 (mitogen-activated protein kinase kinase kinase kinase STE20)
- TEM1 (Ras family GTPase TEM1)

Gene set: regulation of exit from mitosis (GO:0007096)
